PIPOX
Homo sapiens, Harmonizome dataset Pathway Commons Protein-Protein Interactions

pipecolic acid oxidase.  (NCBI Entrez Gene Database, 51268)

Link: http://www.ncbi.nlm.nih.gov/gene/51268
Set type: interacting protein
Association: protein-protein associations from low-throughput or high-throughput protein-protein interaction data
Measurement: association by data aggregation

Genes (31):
NIPSNAP1, SET, CTNNB1, ACTB, KRT9, ACADVL, ODF2L, HSPA1B, KRT8, C1QBP, PEX5, CTNNA1, ALB, ACTG2, NIPSNAP2, POLR2E, CDH1, ANP32B, XRCC5, HSPD1, ACTN4, HSP90AA1, KRT1, HSPA9, HSPA5,
HNF4A, TGM2, ACTG1, POT1, LMNA, KRT18
